Organism: Xenopus tropicalis
Source: Gene Ontology annotations
Aspect: molecular function
Evidence codes: IBA biological aspect of ancestor; IEA electronic annotation

Genes annotated directly (3):
- hs6st1: enables, IBA
- hs6st2: enables, IEA; IBA
- hs6st3: enables, IBA

GO term: heparan sulfate 6-sulfotransferase activity
Catalysis of the reaction: alpha-D-glucosaminyl-[heparan sulfate](n) + 3'-phosphoadenylyl sulfate = 6-sulfo-alpha-D-glucosaminyl-[heparan sulfate](n) + adenosine 3',5'-bisphosphate + H+.
Identifier: GO:0017095
Synonyms: heparan sulfate 6-O-sulfotransferase activity; heparan sulphate 6-O-sulphotransferase activity
Parent terms: is a heparan sulfate sulfotransferase activity
